Gene list: best
Species: Homo sapiens
Database: Harmonizome dataset GeneRIF Biological Term Annotations
Set type: biological term
Association: gene-biological term associations from literature-supported statements describing functions of genes
Measurement: association by literature curation

Genes (188):
FLT3, A2M, FBN1, VCAM1, MBL2, ERBB3, GANAB, GHRL, ABCB1, ZNF516, CD24, SST, MYP1, AFP, CD74, PEX19, NEIL1, TRPM8, PAPPA, PM20D2, SLC15A1, MAPT, HGF, ALDH1A1, LGSN,
HBE1, GM2AP1, DROSHA, UGT1A1, CD38, NPM1, PAX8, INHBB, IFNL3, TIMP1, TPSAB1, PEX5, TNFSF10, PPARA, DRD4, KIT, C1QB, BRAF, RET, ICAM1, ITGAM, CACNG3, ITGA6, HLA-DRB1, APEX1,
PON2, CXCL8, SLC6A4, SLC6A2, SMG8, BCL2, MB, TGFB1, COMT, TES, NPAS2, IGF2BP3, MC1R, CGB3, CASP1, COL1A1, BCKDHA, DHFR, TGFB3, ARRB2, PINK1, IFNG, CYP3A5, ABCC5, HRAS,
SERPINB3, IL10, HBA1, ABHD12, FGF2, CXCL12, TIMP2, AR, IL18, TGFB2, MSX2, GATA3, CST3, APOE, GLP1R, EGFR, BUB1B, SSTR2, PEX3, MMP9, MPO, ERBB2, HMGB1, SAA1, CD44,
PORCN, ATF2, PTPN1, FGF21, TNF, NLRP1, PTGS2, PTEN, HBA2, HLA-C, SERPINA6, GABPA, IL2RA, ACE, LIPC, SLC4A11, APOB, SSTR5, CYP2D6, MCM2, ABHD6, CNP, MAML1, AGT, LGALS13,
AMPD1, CSF2RA, RTN4, BRCA1, NPPB, TIGAR, MKI67, BEST1, GFAP, CDC73, JAK2, CXCR4, TAGLN, PAX2, IL6, WFDC2, LMNA, IL5, PSEN2, TP53, TPM1, BDNF, TREM2, SLC22A1, ITPR1,
AKT1, DBH, CHAF1A, IDH1, AGO1, APOA1, TLR4, PDCD10, UCHL1, HAVCR1, PTPN22, BRCA2, LTA4H, PRKN, CDKN2A, IL23A, INS, CMA1, ABCC4, ERCC1, EP300, RNASET2, ERAP2, COL25A1, L1CAM,
PCA3, ALK, CHRNA4, PAK2, DLGAP5, RPGRIP1, ZAP70, SSTR1, MUC1, AMH, AHSG, PCLO, GAB2
